Transcription factor: ZNF248 (zinc finger protein 248)
Species: Homo sapiens
Database: ChEA3 tissue library, heart
Content: genes co-expressed with the factor in samples of this tissue

Co-expressed genes (300):
ZNF684, ZNF181, ZNF680, MORC3, TUBE1, RICTOR, TNNI3K, KRABD2, CRPPA, DOP1A, ZNF615, ZNF781, FBXL3, ZNF585B, ZNF132, SETDB2, GAS2, DENND1B, CPEB3, SNX13, ZNF17, CD47, ZNF570, TRAF6, ZFYVE16,
SYCP2, TMEM170B, LNPEP, PIK3CA, ZNF780B, KLF12, NEK1, JAK2, ZNF577, ZFP3, TTC33, ZNF230, CHRM2, OXR1, FAM76A, PIBF1, NLRC3, CLK4, ARL14EP, QTMAN, ESRRG, ZC3H12C, ZNF44, ITCH, IBTK,
ZNF559, ZDHHC17, SCAF11, TENT5A, ZNF41, MIA2, ZNF542P, FAABTP, RAB33B, ZNF790, BKGD, DPH6, ZNF844, ZNF572, ZNF527, N4BP2L2, ASXL2, CFAP418, FCHO2, LYSMD3, FPGT, ZNF791, AFG1L, ZC3H8, RASSF9,
PLCB4, ZNF284, MEF2A, MKLN1, ZNF658, TRIM23, ZNF37A, EFCAB13, EFCAB7, CCDC102B, BIVM, ZNF662, FBXL17, PTCD2, PLD1, SLC16A14, ZNF333, PPARGC1A, AP5M1, MFSD8, LNX2, IFIT5, CEP85L, KATNAL1, SYDE2,
FBXO3, DAAM1, BTBD8, PNPLA8, SEPSECS, SLC25A40, FBXW7, ZNF599, CTNNA3, ZNF546, ZNF563, UBR3, OPA1, SOS2, TM2D1, UBR1, RAPGEF2, ZNF704, TMEM106B, MAP4K3, ZYG11B, ICA1L, TRPM7, COG5, HECW2,
PAIP2B, VPS8, APC, ZNF14, LPAR6, INPP4B, DDX60, KRABD5, TRMT9B, ATP8B4, ZNF429, DPF3, ZNF776, MLH3, ZNF224, DNAI7, IFIH1, CYP39A1, NR3C2, APPL1, ZBTB25, CNOT4, IL1RAPL1, LRRFIP1, RNF144A,
RNF19A, TDRD3, LPP, PAG1, ABCA5, STOX2, PDIK1L, FNIP1, ATE1, PLEKHF2, GSAP, ZNF33A, MYNN, KCNA4, STAM2, SGCB, DPY19L2, TMOD2, CEP83, GZF1, ZNF487, ZNF12, ZNF81, IMMP1L, ZEB2,
LIN7A, NR3C1, KLHL24, RIC8B, HCFC2, TBC1D23, TCAIM, SENP7, PPP2R5C, MLF1, RSPH3, TRAPPC6B, PIP5K1B, NLGN1, SLC25A27, PPP2R3A, CUL5, NDUFAF5, ATXN1, TAF9B, ZNF540, DDX60L, FSD1L, CRYBG3, ZBTB44,
PEX2, RELCH, ARID4A, GASK1B, SFMBT1, ARHGAP5, APOOL, SMARCA2, ZMYM6, CSRNP3, EXOC6B, PHLDB2, C3orf70, ABHD18, FAM135A, ARMC2, IHO1, SECISBP2L, ATP8A1, PCGF5, ANK2, ZNF736, ZNF595, PRKAA2, NR1D2,
NAPEPLD, ZHX1, PHC3, ZNF594, MAP3K2, FRY, SP4, VWA8, ALS2, THUMPD1, ZNF454, FGF12, PXMP4, UFL1, MTERF2, SLK, ATP11B, NAA30, RBAK, CNKSR3, MITF, ZBTB10, ZNF250, TEFM, PIK3R1,
PRMT9, NUDT13, ZFP14, PSD3, ZBTB41, DHFR2, CPNE3, DCTN6, RCBTB2, ZNF562, ARL15, FRMD5, STK3, PTPN20, PIK3CG, SESN1, ZSCAN30, TMEM67, CCDC121, TCEANC2, LONP2, PDSS2, ZNF432, DMD, NHLRC2,
NFIB, XIAP, TSPAN12, NCKAP5, PTGR2, MRPL50, YOD1, LDLRAD4, RFTN2, CAPN7, METTL15, MYO9A, MICU3, STX7, HOMER1, LTN1, ZNF619, SPG11, MTMR12, DZIP3, COL21A1, CCDC7, GPR155, ZFX, ZNF586
